GO term: oxidoreductase activity, acting on the CH-OH group of donors, NAD or NADP as acceptor
Species: Macaca mulatta
Database: Gene Ontology annotations
Description: Catalysis of an oxidation-reduction (redox) reaction in which a CH-OH group acts as a hydrogen or electron donor and reduces NAD+ or NADP.
Identifier: GO:0016616
Parent terms: is a oxidoreductase activity, acting on CH-OH group of donors
Child terms with annotated genes: acylglycerone-phosphate reductase (NADP+) activity (1); (3S)-3-hydroxyacyl-CoA dehydrogenase (NAD+) activity (5); 3-hydroxybutyrate dehydrogenase activity (2); IMP dehydrogenase activity (3); UDP-glucose 6-dehydrogenase activity (1); 3-oxoacyl-[acyl-carrier-protein] reductase (NADPH) activity (2); glucose-6-phosphate dehydrogenase activity (2); hydroxymethylglutaryl-CoA reductase (NADPH) activity (1); isocitrate dehydrogenase [NAD(P)+] activity (3); malate dehydrogenase (decarboxylating) (NAD+) activity (1); malate dehydrogenase (decarboxylating) (NADP+) activity (2); phosphogluconate dehydrogenase (decarboxylating) activity (1); phosphoglycerate dehydrogenase activity (1); sepiapterin reductase (NADP+) activity (1); 3-hydroxyisobutyrate dehydrogenase activity (1); L-threonine 3-dehydrogenase activity (1); 15-hydroxyprostaglandin dehydrogenase (NAD+) activity (1); 4-oxoproline reductase activity (1); hydroxypyruvate reductase [NAD(P)H] activity (1); alcohol dehydrogenase [NAD(P)+] activity (49); cyclohexanol dehydrogenase activity (2); L-malate dehydrogenase (NAD+) activity (4); steroid dehydrogenase activity, acting on the CH-OH group of donors, NAD or NADP as acceptor (31); prostaglandin H2 endoperoxidase reductase activity (2); D-xylulose reductase activity (1); 3-hydroxy-2-methylbutyryl-CoA dehydrogenase activity (1); cholest-5-ene-3-beta,7-alpha-diol 3-beta-dehydrogenase activity (1); prostaglandin F synthase activity (1); 15-hydroxyprostaglandin-D dehydrogenase (NADP+) activity (3); 15-hydroxyprostaglandin dehydrogenase (NADP+) activity (1); 15-hydroxyicosatetraenoate dehydrogenase activity (1); 3-dehydrosphinganine reductase activity (1); allyl-alcohol dehydrogenase activity (3); indanol dehydrogenase activity (1); D-threo-aldose 1-dehydrogenase activity (1); D-xylose 1-dehydrogenase (NADP+) activity (1); galactose 1-dehydrogenase (NADP+) activity (1); glucose 1-dehydrogenase [NAD(P)+] activity (2); L-glucuronate reductase activity (2); glucuronolactone reductase activity (1); glycerol-3-phosphate dehydrogenase [NAD(P)+] activity (2); glycerol dehydrogenase (NADP+) activity (1); L-xylulose reductase (NADPH) activity (1); L-gulonate 3-dehydrogenase activity (1); omega-hydroxydecanoate dehydrogenase activity (1); prostaglandin E2 9-reductase activity (1); ribose 1-dehydrogenase (NADP+) activity (1); 1,5-anhydro-D-fructose reductase activity (1); GDP-L-fucose synthase activity (1); S-(hydroxymethyl)glutathione dehydrogenase [NAD(P)+] activity (2); S-nitrosoglutathione reductase (NADH) activity (2); L-2-hydroxycarboxylate dehydrogenase (NAD+) activity (8); glyoxylate reductase activity (1); (3R)-3-hydroxyacyl-CoA dehydrogenase (NAD+) activity (2); (R)-2-hydroxyglutarate (NAD+) dehydrogenase activity (1); (2R)-2-hydroxyacid dehydrogenase (NAD+) activity (2); very-long-chain 3-oxoacyl-CoA reductase activity (1); cardiolipin dehydrogenase (NAD+) activity (1)
Aspect: molecular function
Evidence codes: IBA biological aspect of ancestor; IEA electronic annotation; ISS sequence or structural similarity

Genes annotated directly (6):
- AKR1C1 (aldo-keto reductase family 1, member C1 (dihydrodiol dehydrogenase 1; 20-alpha (3-alpha)-hydroxysteroid dehydrogenase)): enables, ISS
- HSD3B1 (hydroxy-delta-5-steroid dehydrogenase, 3 beta- and steroid delta-isomerase 1): enables, IBA; IEA
- HSD3B7 (hydroxy-delta-5-steroid dehydrogenase, 3 beta- and steroid delta-isomerase 7): enables, IBA; IEA
- PRXL2B (peroxiredoxin like 2B): enables, IEA; ISS PMID:18006499
- SDR42E1 (short chain dehydrogenase/reductase family 42E, member 1): enables, IEA; IBA
- SDR42E2 (short chain dehydrogenase/reductase family 42E, member 2): enables, IBA; IEA

Genes annotated directly: enables, IEA (57):
- A0A5F7ZCS3
- A0A5F8A282
- AKR1B1 (aldo-keto reductase family 1 member B)
- AKR1D1 (aldo-keto reductase family 1 member D1)
- AKR1E2 (aldo-keto reductase family 1 member E2)
- BDH1 (3-hydroxybutyrate dehydrogenase 1)
- CBR1 (carbonyl reductase 1)
- CBR3 (carbonyl reductase 3)
- CRYL1 (crystallin lambda 1)
- CTBP1 (C-terminal binding protein 1)
- CTBP2 (C-terminal binding protein 2)
- DHRS1 (dehydrogenase/reductase 1)
- DHRS11 (dehydrogenase/reductase 11)
- DHRS2 (dehydrogenase/reductase 2)
- DHRS7 (dehydrogenase/reductase 7)
- DHRS9 (dehydrogenase/reductase 9)
- EHHADH (enoyl-CoA hydratase and 3-hydroxyacyl CoA dehydrogenase)
- GPD1 (glycerol-3-phosphate dehydrogenase 1)
- GPD1L (glycerol-3-phosphate dehydrogenase 1 like)
- GRHPR (glyoxylate and hydroxypyruvate reductase)
- HADH (hydroxyacyl-CoA dehydrogenase)
- HADHA (hydroxyacyl-CoA dehydrogenase trifunctional multienzyme complex subunit alpha)
- HMGCR (3-hydroxy-3-methylglutaryl-CoA reductase)
- HPGD (15-hydroxyprostaglandin dehydrogenase)
- HSD11B2 (hydroxysteroid 11-beta dehydrogenase 2)
- HSD17B2 (hydroxysteroid 17-beta dehydrogenase 2)
- HSD17B4 (hydroxysteroid 17-beta dehydrogenase 4)
- HSD17B6 (hydroxysteroid 17-beta dehydrogenase 6)
- HSD3B2 (hydroxy-delta-5-steroid dehydrogenase, 3 beta- and steroid delta-isomerase 2)
- IDH1 (isocitrate dehydrogenase (NADP(+)) 1)
- IDH2 (isocitrate dehydrogenase (NADP(+)) 2)
- IDH3A (isocitrate dehydrogenase (NAD(+)) 3 catalytic subunit alpha)
- IDH3B (isocitrate dehydrogenase (NAD(+)) 3 non-catalytic subunit beta)
- IDH3G (isocitrate dehydrogenase (NAD(+)) 3 non-catalytic subunit gamma)
- LDHA (lactate dehydrogenase A)
- LDHAL6A (lactate dehydrogenase A like 6A)
- LDHAL6B (lactate dehydrogenase A like 6B)
- LDHB (lactate dehydrogenase B)
- LDHC (lactate dehydrogenase C)
- LOC106996453 (aldo-keto reductase family 1 member B10)
- LOC696854 (L-lactate dehydrogenase A chain)
- LOC711440 (aldo-keto reductase family 1 member C3)
- LOC713738 (retinol dehydrogenase 16)
- MDH1 (malate dehydrogenase 1)
- MDH1B (malate dehydrogenase 1B)
- MDH2 (malate dehydrogenase 2)
- ME1 (malic enzyme 1)
- ME2 (malic enzyme 2)
- ME3 (malic enzyme 3)
- NSDHL (NAD(P) dependent 3-beta-hydroxysteroid dehydrogenase NSDHL)
- PHGDH (phosphoglycerate dehydrogenase)
- RDH16 (retinol dehydrogenase 16)
- RDH5 (retinol dehydrogenase 5)
- SDR9C7 (short chain dehydrogenase/reductase family 9C member 7)
- SORD (sorbitol dehydrogenase)
- UEVLD (UEV and lactate/malate dehyrogenase domains)
- UGDH (UDP-glucose 6-dehydrogenase)

Genes annotated directly: enables, IBA (5):
CBR4, DHRS7C, HSD17B11, RDH10, HSD17B13

Further genes annotated to more specific terms (55):
ADH1A2, ADH1B, ADH4, ADH5, ADH6, ADHFE1, AKR1A1, AKR1C2, AKR7A2, BDH2, DCXR, DHDH, DHRS3, DHRS4, DHRS4L1, DHRS7B, FASN, G6PD, GFUS, H6PD, HIBADH, HSD11B1, HSD11B1L, HSD17B1, HSD17B10,
HSD17B12, HSD17B14, HSD17B3, HSD17B7, HSD17B8, IMPDH1, IMPDH2, KCNAB2, KDSR, LDHD, LOC100424103, LOC698764, LOC713150, LOC715623, LOC720399, LOC722496, LOC722798, MIOX, PGD, RDH11, RDH12, RDH13, RDH14, RDH8, SDR16C5,
SPR, SRD5A2, TDH, TRAPPC1, WWOX
